# BACH2 (BACH transcriptional regulator 2)

Organism: Homo sapiens
Source: ChEA3 tissue library, retina
Content: genes co-expressed with the factor in samples of this tissue

Co-expressed genes (300):
CXXC4, DMTF1, TMTC2, RBM5, RNPC3, SENP7, MPPED2, STAG3, LRRTM2, GRIP1, TNKS, PLPPR1, NSD3, SRGAP3, CRACD, MAGI1, NCAM1, PTPRD, EPC1, PCGF3, PTPRZ1, NKTR, POGZ, ADGRL2, ZFP62,
ZKSCAN7, FAM117B, VASH2, ERV3-1, ZNF605, SECISBP2, CCDC88A, SEMA6A, SOX4, C2CD5, ZNF117, CLK4, PTPRO, HECTD2, NR2C2, KIDINS220, THSD7A, MTERF2, PNISR, NWD2, CLK1, ATF7IP, ZSWIM5, TTC14, SORCS1,
C2orf68, MTERF4, CCDC14, NAA16, WDR19, KMT5B, ZNF300, PBX1, ZNF84, SUPT20H, LMBR1L, RIPOR2, SLC25A27, GTF2IP1, SRRM4, TRIM24, LRRN3, TIA1, MED28, C9orf72, ZNF789, NREP, UBXN7, FAM184B, UBR5,
MYB, GTF2IRD2B, SF3B1, GRIK2, OGA, UBN2, KIAA0408, CREB1, ANKRD10, KLF12, TRIM71, ZNF704, NBPF12, SLC4A8, GTF2I, PDE7A, KLHL7, GLCCI1, NSUN6, NRCAM, UHRF2, ZNF662, AIF1L, TRIM67, MEX3A,
MAPK8, LSM11, TRIM52, CSRNP3, MSL2, BHLHE22, GPM6A, MOB3B, MLLT10, MAB21L1, RCOR3, ZNF608, SOX2, ZNF767P, KALRN, MEIS1, CREBZF, ARK2C, CUX2, PURG, TSC1, SCN3B, RNF144A, SNAPC3, RIMS3,
CHD7, RP3-403A15.5, SCN3A, WDR48, ZNF140, RSPO2, RSRC2, FARP1, ARHGEF26, MED13L, JAKMIP2, HEYL, ILDR2, ADGRB3, TRMT13, CCNT2, MRPS31P5, EPC2, ZNF248, PHC1, NES, TSTD2, CLASP2, ARGLU1, SFPQ,
TMTC4, CNOT2, TFDP2, AGAP4, ZEB2, SSBP2, HNRNPH1, ASCL1, MVB12B, PAX6, OSGEP, GRIN3A, PAPOLG, TUT4, LGR4, FNBP1L, SLCO5A1, CCT6A3P, CELF2, SUPT7L, ARHGAP21, RUFY2, DENND11, NR2C1, CNTRL,
DAPK1, RASGEF1B, SREK1, EFCAB7, RBM6, TRIM33, ANAPC4, FUT9, ZNF195, POU3F2, EMSY, ZSCAN9, TRDMT1, STOX2, FAM184A, SNRPGP10, RFX3, PLEKHA1, HNRNPDL, TRIM13, CGN, EPHA5, WASH5P, NAIP, SCN2A,
PARP6, TET3, FAR2P2, DACH1, DPY19L2, PGAP1, ZNF713, EPHB2, ZNF3, DNMT3A, KDM3A, RIMBP2, STON1, RBM4B, NSD1, SCYL3, ARHGEF7, WDR27, TUBE1, PCDHB15, PHIP, FBXW7, IGSF9B, ZBTB10, TTC21B,
SEC61A2, AGO4, KMT2E, SKIDA1, ZNF397, PHF20L1, SULT1C4, PUM2, MTF2, PCDH19, NEUROG2, MARCKS, NSG2, ARMCX4, RORB, ZNF318, EML4, CCNG2, CPSF6, U2SURP, PLXNC1, ZNF154, RIMKLB, RBM26, GLI3,
MATR3, RASA4, CNOT6, ZSCAN26, DTX4, ZBED5, GTF2IP4, ASXL3, CEP41, PRDM13, SH3YL1, DRAXIN, PAN3, MAP1B, TOP2B, ST6GAL2, ZNF22, PPIEL, RP11-295P9.13, PCF11, FUBP1, LUC7L, MAP3K7, CADM3, ZSCAN23,
TTLL7, USP49, ZNF292, CROCCP3, ZNF454, ZNF641, FNBP4, RRN3P1, KLHL23, ZBTB37, CNR1, SESTD1, GRIA2, PRPF3, ZFHX4, CEP68, NR2E1, ZNF251, FYN, DHX36, YTHDC1, NEUROD4, RBPJ, METTL3, AP002530.2
